intermediate stratum of p2Lim
Mus musculus, Enrichr library Allen Brain Atlas

Set type: genes expressed above or below the brain average in a brain structure
Resource: http://www.brain-map.org/

Up-regulated or higher (301):
Cldnd2, ZNF420, Pms1, Ccn1, Vash2, S1pr2, Thoc1, Gbx2, Ncaph, Col24a1, Mical2, C2cd3, Hes3, ZNF416, C9ORF152, Pnck, Barx1, Tcf7l2, Slc25a38, Rnaseh2b, Vwce, Il5, Plec, Rundc3b, Irf6,
Vwde, Cbln4, Phex, Sema3f, Sh3d19, Filip1l, Wipi1, Adamts4, Cnga2, Rfx6, Pign, Or4k2, Arhgap29, Slc6a3, Nell1, Lcp2, Tlcd2, Plekhg1, Teddm1a, Tsks, Grp, C1ql2, Wnt1, Calcr, Dpy19l4,
Gpr4, Plcb4, Rpgr, Pcolce2, Tgfbr1, SERPINB1, Gal3st4, Otop3, Stxbp6, Kirrel1, Wnt3a, Zdhhc12, Zyg11a, Kirrel3, Krt8, Ube3d, Matn3, B3galt4, Atpaf1, Terf2ip, Ccn5, Cavin4, Gbp6, Il7r, Myo15a,
Pthlh, Ehf, Pdcd1, Mrgprf, Oaz3, Ntng1, Ccnd3, Klhl1, Wdr38, UGT1A4, Prmt2, Nlrp4e, Rgr, Krt16, Rab38, Nek11, Camsap1, Dusp12, Gtf2h4, Elf2, Dnajc3, Dsg4, Gtsf1l, Pabpc4l, Lix1,
Ptpn3, Adgrv1, Mefv, Slc16a11, Pcsk4, Gpr12, Tmem132c, Irf2, Tshb, Cd300lg, Rrad, Syt9, Or52i2, Ybey, Gfra4, Cenpp, Aldh1l1, Phldb1, Mex3d, Zfp14, Slc45a1, Gk, Rgs8, Vps50, Blm, Slc12a2,
Cdk1, Slitrk6, Reep2, Slc18a2, Tspo2, Tsga13, Fkbp10, Slc10a6, SLCO1B3, C4ORF51, Il9r, Ribc1, Xylt2, Syt8, Rpp25, Wnt9a, Ghdc, Nkain2, Ggps1, Ctla4, Vangl1, Bicdl2, Tmem82, Glra3, Tmem45b,
Gjb3, Rnf19a, Nr2e3, Spata4, Tnnt1, Depdc1b, Hepacam, Ppp2r5d, Tnf, Ddc, Mov10, PCDHGB3, Zmat1, Rccd1, Bpifb3, Tor1b, Ift57, C6ORF120, Or51b6, Olig1, Trpa1, Spats1, Ppm1m, Tlr3, Eif3l,
Cd300a, Abca1, Ncapg, Slc38a11, Nup37, Mboat1, Shd, Tff1, Lsamp, Sema5a, Klhl25, Mobp, Irag1, Rhbdl2, Clptm1l, Hnf4g, Fgd6, KIAA1804, Pou4f3, Wfdc1, Sycp1, Apbb1ip, Chrnb3, Gucy2c, Grk6,
Csrp1, Txk, Stx2, Atm, Plekhb1, ZNF35, Rnase12, Cbln2, Slc29a1, Lpo, Aadac, C2ORF61, Samd4, Th, Nup210l, C1ORF185, Actl9, Myl9, Plb1, Ddx4, CLEC18B, Gjc1, Ngb, Spns3, Vwa3a,
Prmt7, Hsf2bp, Lbr, Scg2, Sftpd, Ppie, Gdpd2, Tdrd1, Il12a, Fbln1, C21ORF91, Hephl1, Thap7, Pbx3, Shisa2, Adgrf5, Prkcd, Prdm6, Nts, Gpha2, Ctrc, Rab37, Ctps1, Gpc3, Amn,
Grid2ip, Clec14a, Mex3c, Lca5l, Srgap1, Fam76b, Cachd1, Rhob, Cdc37, Utp11, Krt27, Vac14, Ube2i, Ints4, Slc22a2, Cpne4, Cacnb2, Igf2, Calb2, Itgae, Slc7a6, Mfng, Notch3, Opalin, Zbtb6,
Surf6, Recql, Spats2l, Snapc5, Adcyap1, Tmc5, Tcf7l1, ZNF334, Gip, Pla2g1b, Krt79, Tspan2, Tbc1d22a, Sox10, Has2, Cga, Rbms3, Sin3a, Mpv17l2, Il1f10, H2aj, Rnase10, Ugt1a1, Rgs16, Stag3

Down-regulated or lower (300):
Abhd14a, Abhd2, Actl6a, Adam30, Adamtsl2, ADH1C, Akr1b1, Aldh1b1, Alg6, Alkbh3, Alpk2, Alpk3, Alppl2, Ankrd60, Anks3, Arhgap19, Asb15, Aste1, Atf5, Atl2, Avpr1a, B3galt1, B3gnt7, Bbs10, Birc3,
Bloc1s1, Bmp3, Boc, Bpi, Brca2, Bsdc1, Btg1, Btk, Bysl, C12ORF60, C14ORF166, C20ORF173, C20ORF196, C22ORF23, C2ORF81, C4ORF46, Calr3, Catsper3, Ccdc38, Ccdc83, Ccdc97, Ccl17, Cd180, Cd300lf, Cd80,
Cd84, Cdc42bpg, Cdca2, Cela2a, Cep55, Cetn3, Cimip2b, Ckap2l, Cnga4, Cox4i2, Cox6a1, Cpt1a, Crybg2, Ctdp1, Ctns, Cxcl2, Cxcr1, CXORF23, Cyb5rl, CYP2C18, Dand5, Dars2, Dennd2c, Dhx40, Dip2c,
Dnase1l1, Dnttip2, Dock7, Drc10, Dusp4, Dync2li1, Ebf1, Ebi3, Ebpl, Eid2b, Elf3, Elovl2, Ephx1, Evx1, Exoc5, Exosc4, Fam53c, Fbxl19, Fcf1, Fcho2, Fdft1, Fhad1, Filip1, Fmnl3, Folr2,
Fosl1, Foxl1, Fsip1, Fst, Fut4, Gadd45b, Galnt2, Gemin5, Gfral, Gimap4, Glod5, Gnai3, Gpx1, Greb1l, Grem1, Grm6, Hacd1, Hebp2, Hmbs, Hoxb1, Hoxb6, Hoxc6, Hoxd13, Hpcal1, Hpf1,
Hsd17b14, Hsf2, Hspa13, Ifit1, Igsf5, Il20, Itfg2, Katnal2, Kctd20, Kdm5d, Kdm6a, KIAA0101, Klhl32, Krt20, Krt71, Krtcap2, Lep, Lin9, Lipc, Liph, LOC102288414, Lrrc43, Lrrc46, Lrrc8a, Lrrc8d,
Lsm10, Lsm3, Ltc4s, Maob, Map3k8, Mars2, Mbd2, Mcm3, Meig1, Meox1, Mettl27, Mfrp, Mier2, Mier3, Mnx1, Mgat2, MORC2, Mospd2, Mrgprx3-ps, Mrpl24, Mrpl50, Msh5, Msl3, Myl1, Nagk,
Nanos2, Ndufa7, Nol7, Notch4, Noxo1, Npr3, Nsun6, Nubp2, Nup153, Onecut2, Or10a2, Or10q1, Or1d2, OR1S1, Or51i2, Or56a4, P2rx2, Pak1ip1, Pak6, Pag1, Pax7, Pde6h, Pigf, Pik3c2a, Pkd2l2,
Plbd2, Pmepa1, Prok2, Prss38, Prss42, Psen2, Psmd8, Ptger1, Ptgs2, Qtgal, Rb1cc1, Rbm15, Rcor2, Rest, Rev3l, Rfxank, Rgs18, Rgsl1, Rhbdd1, Rhbdf1, Rhoc, Rida, Riox2, Ripk2, Rnf186,
Rnf19b, Rnf41, Rpl35, Rpl3l, Scgb3a2, Sdf2l1, Sec24c, Selp, Rfc1, SLC22A24, Slc2a2, Slc67a2, Slc7a1, Slc7a5, Snrnp35, Snx8, Xdh, Sp8, Spata7, Specc1l, Spmap2l, Spmip8, Srl, Srsf11, Srsf9,
Ss18, Stard3nl, Stk38l, Suox, Surf4, Syce1, Sync, Tada2b, Tas2r138, Tcof1, Tcp11l1, Tent5b, Thada, Thumpd2, Tigd4, Tlr9, Tlx2, Tm2d2, Tm7sf2, Tmem121, Tmem209, Tmtc1, TNFRSF10A, Tpsg1, Trim24,
Trmt11, Tubgcp6, Txlng, Uap1l1, Ubxn6, Uggt2, Upb1, Usp53, Utrn, Vdr, Vegfd, Veph1, Vhl, Vrtn, Wbp2nl, Zfc3h1, Zfp503, Zfp628, Zfp652, Zfp865, Zfp879, ZNF251, ZNF408, ZNF799, Zw10
